Organism: Homo sapiens
Source: Enrichr library DepMap WG CRISPR Screens Sanger CellLines 2019
Set type: genes whose CRISPR knockout reduces the fitness of a cancer cell line
Resource: https://depmap.org/

Genes (364):
DNMT1, PFN1, TSEN2, MT1A, MBTPS2, PRPF39, FEN1, NACA, AP1S2, H3-3B, NDUFS8, PIGC, YWHAE, DEFB103B, SMS, RPN1, ARHGAP11A, NXF2B, HSCB, EHMT2, CRIPTO, NOLC1, PRKRA, H3C1, OTUD5,
MAPK8, TEAD1, INO80B, DRD5, ANLN, LCMT1, ORC3, NDUFB4, TBCE, COX20, GPHRA, FOXM1, NDUFAF4, MCMBP, ATRX, FOXF1, CFAP20, NFYB, KRT86, PRDX3, SPRR2G, POTEE, CENPP, NDUFS1, C19orf53,
BTF3, MARS2, RNF103-CHMP3, LARS2, ELMO2, IL1R1, RNF168, ACTR8, TMEM242, COXFA4, NSMCE4A, MYD88, SCARF1, COX6C, NDUFS2, CEP290, TIMM23, TADA2A, CCDC174, ACIN1, NOL11, GPX4, NASP, CENPO, UROD,
UQCRQ, ETFRF1, ATP5PD, KRTAP4-4, ADAR, NXF2, VBP1, NFRKB, CENPU, H3C11, GEMIN2, NSMCE2, PDC, MRPS25, ACTR3, RAP1B, DIAPH3, ITGAV, TRAPPC13, MRPS18C, TUBB2B, VCL, MAD2L1BP, MYH9, CDK2,
UBE2S, FNTB, SKA3, NXT1, NDUFB1, ATP5F1C, SEC31A, MRPL57, FGFR1, ATP5PF, CASTOR3P, AGAP6, NAA25, LMNB1, AMY1B, ATP5PO, ITGB5, KIF14, NFYA, MYO1G, H3-5, PARL, PRKAR1A, H3C4, PDAP1,
ISCA2, CLASRP, POLR1G, CD3D, LLPH, GPRASP3, FERMT2, CDC25B, CKAP2, NDUFB8, GLRX5, CELSR2, LPAR1, TUBB4B, DIS3, ZNHIT3, HOXD13, FAM91A1, MRPL41, DDX51, COX7C, PMCH, STAMBP, ACTR1A, VPS37A,
TLN1, PTMS, LENG8, EAPP, USP8, TM9SF3, HIGD2A, EXT1, PLAA, NDUFAF3, NELFE, SAR1A, PYURF, NUP35, EFR3A, SKP2, KIF20A, TBK1, SRP72, MIA2, MET, YPEL5, TFDP1, ANKRD65, NDUFS5,
MRPL23, COX19, DHPS, CDK5RAP3, PNMA6A, UFC1, ALCAM, MAGED4, LSM10, PPAN-P2RY11, UBA5, PA2G4, XRCC4, TGIF1, KRTAP4-8, GIGYF2, MMS19, REST, ARID2, FAM25A, FOSL1, RPL26L1, CAMLG, ARID4B, RNF8,
ARFRP1, ESCO2, ZNF559, CDIPT, MT1B, ATP5F1B, MED29, KRTAP4-7, DCTN4, SRSF6, TTC4, MRPL35, VRK1, H3C3, SUGT1, CDK4, PGAM1, SP3, NOC4L, GET3, HSPD1, DNAAF10, POLR1D, ZNF285, TIPARP,
KRTAP9-6, RPN2, USP7, SGO2, CDS2, ZNF593, NHLRC2, NDOR1, HNRNPA2B1, TRNAU1AP, QRSL1, PTK2, RNF4, NDUFA6, WNK1, STIL, CDCA5, YEATS4, PDSS1, ARL5A, SCAP, WBP1, FBXO42, OSBP, PFDN5,
PSMD8, LSM14A, NOP9, SMARCC2, H3C8, FZR1, CMTM6, PDCL3, PPP2R2A, BORA, MED26, ERI1, VHL, XRN1, MIS18BP1, KRTAP5-5, MBTPS1, VTI1B, AADAT, RAPGEF1, NDUFA11, NUMA1, EXTL3, FAM86C1P, NAE1,
EIF1AY, METAP1, NSMCE3, TMEM258, YAP1, TBL1XR1, MAP3K7, CALM2, PTMA, UQCRH, CORT, RTEL1, UQCRB, LMNA, NOP53, H2AC12, BAZ1B, MTPAP, DAXX, ARHGAP5, SLX4, CENPQ, TRIM37, NRBF2, ASAH1,
UBE2G2, ARHGAP11B, HGS, PRAMEF11, CTDNEP1, ARPC3, EAF1, MED12, RSPH10B, ANAPC15, MRPS17, CNTROB, EIF4E2, PPT2, HUWE1, DYNLL1, NBAS, DROSHA, MRPL10, SNAPIN, CDK6, NELFA, IPO7, C12orf75, ARL14EP,
KANSL1, PFDN1, TRA2B, ZC3H13, H3C6, RAB1A, POTEG, EIF3L, GTF3C3, ZNHIT6, GET1, MLST8, IST1, ZNF431, MICOS10, KLRC2, ERCC6-PGBD3, BMPR1A, PKN2, LIN37, NDUFB7, ATP5PB, SART1, KRTAP19-6, ATP23,
NDUFAB1, CCDC144A, RGPD1, HASPIN, MED8, TRIP12, ACTB, MAPRE1, EIF4B, HMGB3, DDX11, TM2D1, CCAR1, THG1L

Gene set: Hs 683
